# cell proliferation in bone marrow (GO:0071838)

Organism: Mus musculus
Source: miEAA, GO Annotations indirect mature

microRNAs (15):
- mmu-miR-106a-5p
- mmu-miR-106b-5p
- mmu-miR-1192
- mmu-miR-17-5p
- mmu-miR-20a-5p
- mmu-miR-20b-5p
- mmu-miR-223-3p
- mmu-miR-24-3p
- mmu-miR-26a-5p
- mmu-miR-27b-3p
- mmu-miR-324-3p
- mmu-miR-327
- mmu-miR-495-3p
- mmu-miR-5101
- mmu-miR-93-5p
